Organism: Mus musculus
Source: Alliance of Genome Resources disease annotations
Evidence codes: IEA electronic annotation

Associated genes (1):
- Cp (ceruloplasmin): implicated via orthology, IEA based on CP (Hsa)

Further genes annotated to more specific terms (1):
- Bcs1l (BCS1 homolog, ubiquinol-cytochrome c reductase complex chaperone)

Disease: hemosiderosis
An iron metabolism disease that has material basis in an accumulation of hemosiderin, an iron-storage complex, resulting in iron overload.
Identifier: DOID:12119
Synonyms: haemosiderosis; hemosideroses
Parent terms: is a Iron Overload
Child terms with annotated genes: GRACILE syndrome (1)
